B cell, Blood, Nasopharyngeal Cancer
Homo sapiens, CellMarker 2.0

Cell Ontology: CL:0000236
Papers: Tumour heterogeneity and intercellular networks of nasopharyngeal carcinoma at single cell resolution. Nature communications 2021 (PMID 33531485)
Tissue: Blood
Condition: Nasopharyngeal Cancer

Marker genes (2):
- MS4A1 (membrane spanning 4-domains A1): experiment (PMID 33531485)
- CD19 (CD19 molecule): experiment (PMID 33531485)
